# MP:0003137 abnormal impulse conducting system conduction

Organism: Mus musculus
Source: Enrichr library MGI Mammalian Phenotype 2017
Set type: genes associated with a phenotype

Genes (20):
- Cap2 (cyclase associated actin cytoskeleton regulatory protein 2)
- Des (desmin)
- Esrrg (estrogen-related receptor gamma)
- Gaa (glucosidase, alpha, acid)
- Gja1 (gap junction protein, alpha 1)
- Gja5 (gap junction protein, alpha 5)
- Gjd3 (gap junction protein, delta 3)
- Hadhb (hydroxyacyl-CoA dehydrogenase trifunctional multienzyme complex subunit beta)
- Ighmbp2 (immunoglobulin mu DNA binding protein 2)
- Kcna1 (potassium voltage-gated channel, shaker-related subfamily, member 1)
- Kcnab1 (potassium voltage-gated channel, shaker-related subfamily, beta member 1)
- Lmna (lamin A)
- Mmp9 (matrix metallopeptidase 9)
- Nkx2-5 (NK2 homeobox 5)
- Scn5a (sodium channel, voltage-gated, type V, alpha)
- Sp4 (trans-acting transcription factor 4)
- Tbx3 (T-box 3)
- Tbx5 (T-box 5)
- Vegfa (vascular endothelial growth factor A)
- Vegfb (vascular endothelial growth factor B)
